Organism: Gallus gallus
Source: Gene Ontology annotations
Aspect: molecular function
Evidence codes: IEA electronic annotation

Genes annotated directly (2):
- DUSP3 (dual specificity phosphatase 3): enables, IEA
- HYAL2 (hyaluronidase 2): enables, IEA

GO term: receptor signaling protein tyrosine kinase inhibitor activity
Stops, prevents or reduces the activity of a receptor signaling protein tyrosine kinase.
Identifier: GO:0030294
Synonyms: receptor signalling protein tyrosine kinase inhibitor activity
Parent terms: is a protein tyrosine kinase inhibitor activity
